Gene list: Impotence
Species: Homo sapiens
Database: Harmonizome dataset DISEASES Text-mining Gene-Disease Association Evidence Scores 2025
Set type: disease
Association: gene-disease associations from automated text-mining of biomedical literature
Measurement: association by text-mining

Genes (644):
PDE5A KLK3 ALDH7A1 SEPTIN8 SEPTIN3 NOS3 NOS1 SEPTIN6 SHBG PRL INS PDE4A ACE RHOA PRKG1 GNRH1 AR EDN1 ALB POMC TGFB1 IL6 KCNMA1 AGT TNF
AKT1 REN PDE7A IGF1 CYP3A4 OXT IL1B ARG2 CASP3 CRP VIP NGF BDNF PECAM1 BCL2 LEP ARG1 TTR HTR1A MAOB PPP1R12A ROCK1 ADRA1A CYP19A1 FOLH1
HMOX1 PDE1C PDE3A MAOA PRKACA ESR1 PRKACB PRKACG PDE9A SRD5A2 PIK3CG ACTB NR3C2 MYH14 PIK3CB PIK3CD ATP12A ATP4A PIK3CA PDE10A ROCK2 ACHE BAX PPIG FGF2
SNCA NOS2 CYP2D6 CALM3 CALML3 CALML4 CALML6 CALML5 OPRPN MTOR PXDN PDE1B PXDNL PDE1A NPPA PIGA KISS1 ADRA1D GPT VWF PTGS2 GCG HMGCR IL10 STAR
PDE4D ACE2 GPX5 KNG1 GAPDH GPX7 SLC6A3 GPX6 TMPRSS2 GPX8 GPX3 GPX2 HIF1A GDNF SIRT1 CXCL8 SMR3A CD4 CYP17A1 HTR2C ANGPT1 CD59 CYP2C9 IFNG JUN
TP53 CCL2 AMH PPARG MAPK3 CREB1 CD55 IL1A HFE CD34 NPPB SMTN PDE3B BCR ADIPOQ ESR2 SERPINE1 FSHR GUCA2B NPR2 CYP11A1 ICAM1 VCAM1 EPO HTR2A
NPPC IMMP2L PDE4B XDH DDAH2 TAC1 EGF CSN3 PDE2A CTH MC4R DPP4 EDNRA SHH CTNNB1 PCNA DDAH1 NFKB1 CYBB TLR4 CAGE1 HTR1B BCHE EDNRB CYCS
THY1 KCNA3 FGF7 TH CXCL12 GUCY2C VASP STAT3 SLC6A4 HSD3B1 PPP1R3A CRH SELE SMAD2 IL2 NFE2L2 NPY LHCGR CD8A MMP9 NTF3 ELN PDE11A PDE4C APOE
NRTN NINJ1 ENG CYP2C19 CYP1A2 FGF8 KDR PTPRC AKR1B1 PIK3C3 GSK3B FGF20 FGF5 DRD2 CCN2 PTEN CASP9 FGF17 DNAH8 FGF9 KCNMB1 FGF6 SRD5A1 FGF18 FGF22
FGF16 ADRB3 FGF4 DNTT FGF3 FGF10 TRH SIM1 SLC5A2 MGAM LIMK2 SI ANKRD42-DT PRKG2 IL4 FN1 PGC AGTR1 GLP1R DHRS11 FOS BCL2L1 PTH APP PPARGC1A
SST NOX1 NT5E AVP INSL3 SLC2A4 GJA1 GHRL NPR1 MT2A CAV1 NCF1 APOB CDH5 SRC EGFR IL17A GUCA2A CKB MME NOX4 HGF IFNA2 HSP90AA1 MC3R
CCK GSR SELP RAPGEF3 KISS1R INSR CKMT2 HTR2B CKM CKMT1B TEK MPO HSPA4 BGLAP ANXA5 HJV PPARA ADRB2 RAPGEF4 GNB3 ADA KCNH2 CXCR4 MMEL1 PDE8A
IGFBP3 GUCY1B1 IL18 F3 CCND1 SMAD3 HRH2 MMP2 HSP90AB1 IRS1 COMT TFR2 CFL2 ADM TRPV1 CBS KLK2 ITGB1 APOA1 SEPTIN4 SPP1 KIT CFL1 TANC1 HMOX2
OXTR PRLR PDPN GPT2 BECN1 SLC6A2 FMR1 CNN1 GNRHR DUOX2 PCSK9 DUOX1 PPP1R14A TRPC6 MYC CD44 HAMP ATM TNFSF11 RBL2 TAC3 MYOCD PDYN LRTOMT CASP1
GHRH CSF2 LRRK2 CASP8 PDE8B PDE7B CYP11B2 EIF2AK3 PEPD PLG HSD17B3 HSD17B1 MC5R HDAC9 NFKBIA NQO1 HCRT PARP1 GUCY1A1 ABCG2 ITGAM NCF2 ESM1 NLRP3 KCNN3
FOXO3 MOG LOX PTGS1 CREM CXCL10 JAK2 F2 KEAP1 OLR1 PRKN PLAT PTGIS PTGIR MYH11 IFNB1 NPR3 CYC1 ABCB1 IFNA1 BRCA1 HP CD68 ANOS1 CYP2B6
ANGPT2 LEPR ADRA2A RPS6KB1 TXN PDGFRB MEN1 KCNU1 CSF3 IL13 MTHFR PINK1 ABCC5 OCLN LPL BAZ2B CYP2C8 FSHB SOD2 BRCA2 MAPK8 AMY2A CACNA1A CD274 PGR
TRPC4 MSTN SOD1 ADRB1 PROM1 LIMK1 ICOS GFAP FLT1 FOXO1 NTRK2 RETNLB TIMP1 BMP2 MB MMP3 TGFB2 HTR1D DNAJB1 SIRT3 IDO1 DRD4 GLB1 MAPK14 NR5A1
KLK1 RUNX2 HSPA5 SCARB1 CCL5 OPRM1 NTRK1 RGS2 ERBB2 ADORA3 RETN CORIN CFTR ARRB2 RIPK2 AAAS AMY2B SMR3B ADRA1B SLC18A2 NKX3-1 BACE1 GNAQ MAPT CTLA4
NR3C1 TYR BRAF CST3 GH1 CYP3A5 HSD11B2 FGF13 UCHL1 MBP GPX4 AMY1B TACR3 BIRC5 POU5F1 GRP NGFR TSPO GAST RHAG AOPEP DPYSL5 BMPR2 SRY CTRL
TGFB3 PDE6C TPO ADCYAP1 CLDN5 RYR2 AFP GAP43 P2RX3 MC1R COL1A1 TRPA1 ARRB1 SEMG1 CYBA SYP TRPC3 LDLR ODC1 PTGER4 UPK3A GDF5 KCNQ5 ADORA2B IMMP1L
GAL NTF4 CLU DDC ABCD1 RYR1 CSH1 ITPR1 UCP1 CYP2E1 NKRF INHA CDK2 HTN3 TAGLN TNFRSF11B CD80 CSH2 FOXP3 TSG101 GHR GFRA2 SMPD1 ARHGEF12 XRCC1
MC2R ABL1 PARK7 CD63 NEFL CCL3 IGF1R MPST SLC40A1 ADORA2A AGRP ACTA2 IKBKB CDH1 HMGB1 IL5 CD36 CD9 UGT1A4 MYL12B AGER TFRC FASLG GSTP1 SCN9A
SLCO1B1 NR0B1 KCNQ4 FNDC5 LCN2 BMP4 GSN TJP1 HSPB6 GUCY1A2 ADORA1 TACR1 TG TRPV4 SLC36A4 PTN AKAP4 LIPE HRH1 CP ENTPD2 ITPR3 HOXB13 KCNN4 SOX9
BMP7 ADD1 COQ2 ADH5 ABCC4 SCARB2 TRIM32 PROKR2 MAPK1 PNLIP MYOM2 MRPS7 GH2 CD86 UGT1A6 CDKN1A GRK2 CXCL1 SLCO6A1 HBA2 LRRC26 UGT1A10 AKAP6 CCR5 VIPR2
H6PD CTRB1 IGF2 SOX2 F11R TLR2 HTN1 TFAM ARHGEF11 VIPR1 CDC42 ACR CTRB2 MYD88 GCH1 PDE6A SLC2A2 SOX1 SMAD7
